Organism: Homo sapiens
Source: ChEA3 tissue library, urinary
Content: genes co-expressed with the factor in samples of this tissue

Co-expressed genes (300):
FAM221A, ADGRD2, ZNF674, ZNF70, CRX, C5AR2, OPRD1, ZNF556, MTO1, TLCD2, ZNF793, HINFP, RAD51D, AP4S1, MORN3, PAAF1, TSLIG3C, BEND2, WDR31, BCAS4, PTGES3L, SAG, TAF8, RP11-286N22.8, HAMP,
RP11-586D19.1, FAM227A, RPS6KA5, TCEANC2, C2orf81, ASB18, CTRC, RP11-270M14.1, ZBTB25, CA6, P2RX5-TAX1BP3, IZUMO2, CFAP97D1, NLRP12, CTD-2521M24.4, C1orf167, OR7D2, ZNF843, DNAAF1, CEACAM8, ZBTB8A, SLC19A4P, PCDHA9, TMEM239, ZNF382,
DAND5, LRRD1, CASP16P, RP11-77H9.1, CA5A, METTL21A, GFI1B, CSF2RA, CHST12, ZNF829, RBM22P2, SVOP, XPNPEP3, CIBAR1P2, GPR82, TERB1, DRAXIN, GOSR1, FBXO48, MS4A10, MRPS17P1, RP11-570L14.1, MPLKIP, KCNA7, AACS,
RPS6P20, AC111200.2, BRDT, MTND2P12, KIR3DX1, LRTOMT, FRRS1L, STKLD1, TCF23, SPN, IL12RB1, SPP2, EFCAB11, ZNF383, KLHL33, HMGB1P8, AC105339.1, FCAR, CCDC27, TBC1D27P, ZNF774, DNAJC5B, RP11-307A17.2, GABPB2, ZNF891,
SLC26A8, ZNF713, HEMK1, PRR27, CEP43, RP11-1016B18.1, TRAPPC2, NKAP, A1BG, AGO3, IARS2P1, AP006285.1, AP006285.2, GTF2IP11, AL354828.1, DZANK1, SLC5A5, ZNF716, HOATZ, GRM6, ZNF169, CCDC38, RP11-809N15.3, RP11-44F14.1, DHODH,
DNAAF6, SLC24A4, CTB-134H23.3, PMCHL1, PSPN, AC016712.1, AP1M1, CDHR4, ABHD1, TRUB2, SLC36A3, RP4-701O16.5, USHBP1, MPIG6B, ZDHHC24, FCRL2, GFOD2, ZNF557, SCAI, ZNF766, TMEM192, GPR12, SLC13A5, SLC35E3, CTD-3006G17.2,
ZBTB3, CFAP107, MOGAT3, OR51E2, PRAM1, ZNF445, ZNF431, C3orf62, TCEANC, ZNF483, KCTD19, SSTR2, TMEM266, PRR23C, TRPC5, FAAP24, FLJ42102, DNAL1, ZNF273, CYP2B7P, TRIM72, PRSS40A, SPATA31C1, NPFFR1, RILPL1,
AMD1P4, DRC8, RP11-111M22.2, RP11-266L9.1, TRIM73, ORC4, ATP6V0A2, BNIP3P28, RILPL2, IL40, STMND1, MAPKAPK5, PCSK7, SLC27A5, HNRNPA1P54, PXMP4, MPV17L, EIF3EP2, PCBD2, TMEM68, SLC25A16, ARL11, UQCRHL, SV2C, MTND4P30,
ATP1B4, STRC, FBXL18, SH2D3A, SCAND2P, PANO1, SLC60A2, RNFT2, CD300LG, ZNF26, MTND1P10, RP11-229P13.2, MYCBPAP, CHST6, CCL16, RP11-483G21.3, LINC02210, ABCB9, RP3-499B10.3, PABIR3, GTF2IRD2, COX6B2, NEK5, RP1-34L19.1, BLOC1S6,
CNBD2, AKR1D1, ZNF8, RP13-130D24.1, GMEB1, SLC25A45, ST3GAL2, CTD-3105H18.14, CIMIP5, YWHAQP5, RASGRP3, ZNF347, CNKSR3, CTCFL, METTL2B, AL360294.1, CYP1A2, ATCAY, PSMD9, NOS2P3, SPRYD4, RBM28, MTPAP, OTUD6A, LETM2,
COX18, PIGL, PSMG4, ZKSCAN3, RP5-961K14.2, CACNG8, TSSC2, SPIRE2, DMBT1L1, AP5S1, ELOCP33, CIROZ, ZNF490, DAPK2, NSRP1, IRGQ, PLA2G2C, ZNF726, DFFB, TLCD3B, ZC3H12D, RP5-859M6.1, IZUMO1, BCL2L14, WFDC8,
NANOGP1, SAR1B, USP8, DNAJC24, DMC1, IDO2, CYB561A3, LY9, RNF115, ZNF90P3, TSPAN10, LRRC36, SPATA21, AC083899.1, C17orf75, RPP14, TMEM236, FBXO27, RP11-820K3.3, INPP5B, ORAI2, ARHGAP42P4, LYRM7, PDE12, CABP4

Transcription factor: ZBTB8B (zinc finger and BTB domain containing 8B)
